# Notch signaling pathway (GO:0007219)

Organism: Caenorhabditis elegans
Source: WormEnrichr library GO Biological Process AutoRIF Predicted zscore
Set type: genes predicted for the term from their co-expression with genes already linked to it

Genes (200):
phkb-1 T10D4.6 vab-1 F46H5.4 pis-1 gei-8 unc-40 let-765 lin-59 F07C6.4 lst-6 attf-3 mel-11 bet-1 trpp-9 lin-36 xpo-1 kin-4 snrp-200 apc-17 phf-10 chd-7 dpy-28 cip-2A jac-1
wdfy-3 dpy-21 daf-2 cnt-2 K09F5.6 daf-15 unc-71 sdc-3 hmp-1 set-19 zag-1 mbk-2 lat-1 unc-34 tam-1 clr-1 lron-11 ttc-17 ceh-44 tmem-131 mtm-5 rin-1 tres-1 hmp-2 vps-50
nhr-20 K10C3.4 C06A5.3 ppm-1.D syd-2 C06B8.7 egl-27 ubr-5 F54B3.1 ssl-1 mask-1 T24B8.7 daf-1 sam-10 nhl-2 let-711 F31A3.5 vab-3 myrf-2 Y79H2A.3 spat-3 Y50D7A.8 pqn-20 jmjd-2 lin-13
crb-1 tol-1 sax-3 emb-5 scc-3 C50F2.2 ced-5 ceh-6 magi-1 swsn-4 atg-9 dpy-27 wnk-1 rpi-2 mab-20 unc-26 R04E5.8 tra-2 din-1 pqn-15 ceh-58 src-1 tlk-1 hrpu-1 trr-1
let-418 dip-2 let-526 fnip-2 Y38C1BA.1 swsn-7 F39C12.1 gei-6 pbrm-1 baz-2 csk-1 dpy-22 bltp-2 klp-20 hmr-1 plx-2 cdh-4 taf-1 fmil-1 ptp-3 sop-3 M02E1.1 nlr-1 zfp-1 grk-1
apr-1 M03C11.3 gei-4 unc-70 mig-38 cbp-1 ebax-1 prp-8 spc-1 pqn-80 miz-1 gogo-1 ten-1 sor-1 arrd-4 unc-33 Y60A3A.11 pop-1 gex-2 cnk-1 mrck-1 atm-1 cdh-3 cam-1 W03G11.4
citk-1 lsy-12 sur-2 daf-19 smc-4 afd-1 sma-9 tsct-2 lgl-1 set-16 efn-4 smk-1 epc-1 pqn-87 chd-3 pole-1 F12F6.1 rig-4 ncam-1 B0511.12 top-2 cls-3 coh-1 C52B9.8 pqn-41
pqn-65 rbr-2 pac-1 sax-7 dcap-2 rpm-1 ddr-2 let-363 ldb-1 mtm-3 snx-27 unc-84 nsy-1 rbc-2 unc-73 egrh-3 nrps-1 plx-1 grdn-1 Y92H12BR.7 tftc-1 pqn-59 pqe-1 Y32H12A.8 ama-1
